# Peroxisomal cargo receptors (PEX-CAR)

Organism: Drosophila melanogaster
Source: FlyBase gene groups

Members (2):
- Pex5 (Peroxin 5)
- Pex7 (Peroxin 7)

Identifier: FBgg0001954
Parent terms: subgroup of Peroxisomal targeting system (PTS)
